Gene set: layer 2 of ERCx
Species: Mus musculus
Database: Enrichr library Allen Brain Atlas
Set type: genes expressed above or below the brain average in a brain structure
Resource: http://www.brain-map.org/

Up-regulated or higher (301):
Tmem38a, Ltf, Plxdc2, Dmwd, Hs6st3, Bnip1, Polq, Tmem44, Aldh18a1, Irgc, Mpg, Pim2, Fem1a, Mucl3, Timm17b, Akirin1, Cntnap3, Rxfp1, Atp10a, Hgf, Strc, Fgf2, Sox6, Mmp3, Pakap,
Tmc6, Ptrh2, C10ORF76, HIST1H2BI, Cimap1d, Astl, Cavin2, Senp8, Yju2, Ackr5, Snx5, Tmod4, Tek, Stag1, Terf1, Bmal2, Il16, Sstr1, Slc35a4, Tut1, Sema3c, Cpt1c, Slc17a4, Cbln4, Cby3,
Myct1, Sec22a, Prr23a1, Myh14, Cd300lf, Ncoa2, Dnajb12, Chrd, Adam7, Prpf39, Dnajb13, Arfgap3, PIH1D3, P2ry6, Hook2, Nme4, Ppp4r3b, Cdh10, Exosc6, Exph5, Gmip, Ftsj3, Trps1, Tmem245, Polr2c,
Mob1a, Plcxd3, Tpd52, Chek1, Maco1, Samd4b, Abca8b, Angptl7, Sprr1a, Il2rg, Trpv6, Cd300lb, Glis1, C1ORF116, Usp10, Gosr1, Mixl1, Wdsub1, Efl1, Prkcz, Eps8l3, Anxa7, Arl11, Rab43, Hc,
Arid4b, Pth2r, Bmp4, Adgra3, Six1, C4ORF33, Gtf2h4, KIAA0101, Ccdc146, Trim56, Intu, Ppp1r15b, Eeig1, Htr1a, Dcbld2, Zbtb10, Ntf3, ZNF648, Tgfb3, Hsh2d, Pxmp2, A1cf, Xrcc6, Tbc1d19, Cdc14a,
Stx11, Saa1, Jag2, Rpl7l1, Mapk14, Prpf38a, Pigw, Mdp1, Fn1, Ess2, Barx2, Srp14, Ptcra, Pax9, Rph3al, Mdfic, Tmem177, Ckap2, Rhbdf1, Washc3, Slc26a2, Lim2, Chchd6, Ankk1, Hsd3b1,
Angpt1, Klf5, C16ORF96, Nfatc4, Ypel1, Serpina11, Cbln3, Bnip3l, Thra, Fsd2, Ctsg, Il1rapl2, Gstm2, Cldn1, Mdc1, Ccdc148, Thap2, Slamf6, Gnpnat1, Tmem247, Slc38a7, Ccnb3, Nol10, Fyb2, Pcdhb14,
Casp4, Nr4a2, Xcl1, Grpr, Paics, Ero1b, Lrtm1, Rpl3l, Prlhr, Tnfaip8l3, Gpr61, Podnl1, Asgr1, Myocd, Edar, Spry1, Rgs18, Pawr, Cdc25b, Fgr, Il2rb, Pou2af3, Ptpn6, Rxrb, Spink5,
Lhx2, Topors, Nppc, Afdn, Hic1, Ubiad1, Gjb2, Ankrd44, Rnf138, Grm2, Gimap4, Wdr18, Cfap52, Dcc, Cd44, Adgrg2, Sp7, Zc3h14, Dsc3, Ptpdc1, Sec16a, Cldn9, Ets1, Zfp64, Gcc2,
Mapk7, Mnx1, Skic3, Rgs3, Foxd3, Sinhcaf, C16ORF92, Dppa2, Rspo2, Xpo7, Ptx3, Parp14, Tmeff1, Ambn, Slc52a2, Shmt1, Cbx3, ZNF449, Lrwd1, Fam149b, Cdkn2b, Lima1, Wwtr1, Dr1, Atg10,
Slc44a3, Tafa2, Lysmd4, Cnga2, Lix1, H13, Entr1, Lhfpl1, Pcdhb5, Apex1, Adcy8, Llgl2, Cyp8b1, Cdh20, Plin2, Rfesd, Ntsr1, Slamf1, Siglece, Fdx1, Epha3, Plch1, Cmbl, C4ORF26, Metrnl,
Trpc5, Extl3, Pik3ap1, Ube2q1, Nudt14, Aldh1l2, Gdf5, Vsig8, Cenph, Fuca2, Ccdc39, Ppp1r3b, Slc25a32, Cdrt4, Qpct, Gabpb2, CALML5, Uimc1, Cd2bp2, Mstn, Hsd17b6, Rrp12, Dusp4, Itga2b, Dct,
Cdca2

Down-regulated or lower (300):
Rab11a Klhl17 Cdkn3 Ctrl Kmt5a Fhip2a B3galt5 Bcl2 Gpr37l1 Snrnp48 Naxd Tmem39a Lrrc20 Cacng4 C3ORF20 Banf1 Mdh2 Fcamr Frs3 Dync1h1 Tmem59 Fkbp9 Trmu Tmod1 Gk2
Trnt1 Srp72 Pappa2 Mobp Map6d1 Rab31 Rcan2 Sv2c Paip2 Zbtb1 Musk Lpin1 Teddm1a Sv2a Sars1 Tmbim1 Pdhb Zfp385a Col11a2 Mmgt1 Lipa Per3 Ccl11 Pappa Ormdl1
LOC100132146 Tchp Phb2 Csrp1 Uck2 Acyp2 Fxyd4 C6ORF118 Efhc2 Prcc Lingo4 Sufu Amy2b Wscd1 Sigirr Gal3st1 H3c8 Cdc37l1 Odad1 Glyat Pcdh11x Plod1 Glb1l Ppp4r1 Uts2
ACSM2A Zdbf2 Slc35a3 Bcl2l1 Ppp1r27 Rrm2b Dtd1 Nenf Dynlt2b Ddc Ptbp2 Rpl13a Scg2 Dync2h1 Dlat Grip2 Atp5pb Drd2 Rnf103 Dcp1b Zfhx3 Cd248 Bmx Rassf8 Gmnn
Cycs Pgk1 Pld5 Rit2 Iscu Plin4 Plp1 Pramel13 Gstz1 ZNF205 Bbc3 Gnb3 Plcd4 Pitx1 Clec14a Nol12 Scrn2 Trpm7 Lims2 Slc30a9 Ckap5 Clic4 Hadha Col15a1 Ache
Ttyh2 Spesp1 Pbx3 Gga2 Kcna1 Znrf4 Atp1b3 Plekhh2 Cacna1c Nrip2 Pknox1 Atp1a4 Fryl Ccndbp1 Nog Mapt Rpl8 Arhgap36 Acsl5 Mmp7 Erg Sox10 Etnk1 Dhrs13 Pgrmc2
Nherf2 Sntb1 Psmg2 Vat1 Abat Pink1 Klk6 Klf7 Gip Habp4 Nova1 Spag7 Gsx1 Arhgef1 Gadd45b Rpl14 Neu4 Rbm5 Bpnt2 C14ORF166 Cd82 C11ORF65 ZNF23 Otp Far1
Kcne3 C14ORF119 Phb1 Mmel1 Wdfy4 Begain Pkn2 Mst1 Rnd2 Slc27a4 Ube2z Actr1a Nt5c3 Txndc8 Fchsd1 Hapln2 Lin7c Pfdn5 Slc8a3 Fam169a Lsamp Mrps15 Slc1a7 Snrpn Pnn
Fign Rspo1 Antkmt Prom1 Tpcn2 Sat1 Hoxd9 Plp2 Golgb1 Itpk1 Arrdc5 Abhd4 Klc1 Myo1d Rsph4a Ubxn2a Dclre1b Phactr4 Psat1 Pnp Tsr2 Actr5 Rpl4 Osbpl9 Rps17
Klhl29 Itgb1 Lrrtm2 Nol7 Tprg1l Prc1 Slc5a8 Slc35f2 Asb9 Recql5 C17ORF89 Iqcj Prpsap2 Tmx3 Kif13a Vwf H2bc4 Daam1 Osbpl5 Skp1 Asb1 Zscan12 Tnfaip6 Pex6 Sar1b
Lonp2 Clcf1 Chat Flt1 Adcyap1 Tpmt SIGLEC8 Cpsf1 Nefl Uqcrc2 Foxj1 Ddr1 Pnma3 Parvb Ugt8a Ddx19b Adgre5 Immt Mns1 Kctd10 Tspan7 Rpl6 Rpl24 Mapre3 Plcb4
Glp1r Ankfn1 Enpp4 Septin4 Or6f1 Phactr3 Plekhg3 Arhgap21 Abca2 Lrp1b Cys1 Stoml2 Shank2 C16ORF52 Fbxo3 Cab39 FAM127A Nphs1 Cox4i1 Zfp276 C20ORF196 Gpat3 Avil Alms1 Snx14
